Organism: Danio rerio
Source: Alliance of Genome Resources disease annotations
Evidence codes: IEA electronic annotation; TAS traceable author statement

Associated genes (216):
- abcc8: implicated via orthology, IEA based on ABCC8 (Hsa)
- abcc8b: implicated via orthology, IEA based on ABCC8 (Hsa)
- acaca: implicated via orthology, IEA based on Acaca (Rno)
- acacb: implicated via orthology, IEA based on Acacb (Rno)
- acsl1a: marker via orthology, IEA based on ACSL1 (Hsa)
- acsl1b (acyl-CoA synthetase long chain family member 1b): marker via orthology, IEA based on ACSL1 (Hsa)
- adipoqa: marker via orthology, IEA based on Adipoq (Rno)
- adipoqb: marker via orthology, IEA based on Adipoq (Rno)
- adipor1a: marker via orthology, IEA based on Adipor1 (Rno) | implicated via orthology, IEA based on ADIPOR1 (Hsa)
- adipor1b: implicated via orthology, IEA based on ADIPOR1 (Hsa) | marker via orthology, IEA based on Adipor1 (Rno)
- adipor2 (adiponectin receptor 2): marker via orthology, IEA based on Adipor2 (Rno)
- adma: marker via orthology, IEA based on ADM (Hsa)
- admb (adrenomedullin b): marker via orthology, IEA based on ADM (Hsa)
- adora1b: implicated via orthology, IEA based on ADORA1 (Hsa)
- adrb2a: implicated via orthology, IEA based on ADRB2 (Hsa), Adrb2 (Rno)
- adrb2b (adrenoceptor beta 2, surface b): implicated via orthology, IEA based on ADRB2 (Hsa), Adrb2 (Rno)
- adrb3a: implicated via orthology, IEA based on ADRB3 (Hsa)
- adrb3b: implicated via orthology, IEA based on ADRB3 (Hsa)
- agt: implicated via orthology, IEA based on AGT (Hsa)
- agtr1b: marker via orthology, IEA based on Agtr1a (Rno)
- agtr2: marker via orthology, IEA based on Agtr2 (Rno)
- ahsgb (alpha 2-HS glycoprotein b): marker via orthology, IEA based on AHSG (Hsa)
- akt2: implicated via orthology, IEA based on AKT2 (Hsa)
- aldh2.1: marker via orthology, IEA based on Aldh2 (Rno)
- aldh2.2: marker via orthology, IEA based on Aldh2 (Rno)
- apln: marker via orthology, IEA based on Apln (Rno)
- apoc1: implicated via orthology, IEA based on APOC1 (Hsa)
- ar: implicated via orthology, IEA based on AR (Hsa)
- atm: implicated via orthology, IEA based on ATM (Hsa)
- atp1a2a: implicated via orthology, IEA based on ATP1A2 (Hsa)
- bada: implicated via orthology, IEA based on Bad (Rno)
- badb: implicated via orthology, IEA based on Bad (Rno)
- bscl2: implicated via orthology, IEA based on Bscl2 (Rno)
- bscl2l: implicated via orthology, IEA based on Bscl2 (Rno)
- c1r (complement C1r): marker via orthology, IEA based on C1R (Hsa)
- capn10: implicated via orthology, IEA based on CAPN10 (Hsa)
- casp3a: marker via orthology, IEA based on Casp3 (Rno)
- casp3b: marker via orthology, IEA based on Casp3 (Rno)
- casp8: marker via orthology, IEA based on Casp8 (Rno)
- cat: implicated via orthology, IEA based on CAT (Hsa)
- ccl35.2: marker via orthology, IEA based on Ccl2 (Rno)
- ccl38.1: implicated via orthology, IEA based on CCL2 (Hsa) | marker via orthology, IEA based on Ccl2 (Rno)
- ccl38.6: implicated via orthology, IEA based on CCL2 (Hsa) | marker via orthology, IEA based on Ccl2 (Rno)
- cd36 (CD36 molecule (CD36 blood group)): implicated via orthology, IEA based on Cd36 (Rno)
- cdkn1ca: implicated via orthology, IEA based on CDKN1C (Hsa)
- cdkn1cb: implicated via orthology, IEA based on CDKN1C (Hsa)
- cnr1: implicated via orthology, IEA based on Cnr1 (Rno)
- coq2 (coenzyme Q2, polyprenyltransferase): marker via orthology, IEA based on Coq2 (Rno)
- cpb2: marker via orthology, IEA based on CPB2 (Hsa)
- cst3: marker via orthology, IEA based on CST3 (Hsa)
- cyp2r1 (cytochrome P450 family 2 subfamily R member 1): implicated via orthology, IEA based on CYP2R1 (Hsa)
- ddc: marker via orthology, IEA based on DDC (Hsa)
- dgat2: marker via orthology, IEA based on Dgat2 (Rno)
- dio2: implicated via orthology, IEA based on DIO2 (Hsa)
- drd1b: marker via orthology, IEA based on Drd1 (Rno)
- enpp1: implicated via orthology, IEA based on ENPP1 (Hsa)
- f7: marker via orthology, IEA based on F7 (Hsa)
- f7i: marker via orthology, IEA based on F7 (Hsa)
- fabp2: implicated via orthology, IEA based on FABP2 (Hsa)
- fabp4a: marker via orthology, IEA based on Fabp4 (Rno)
- fabp4b: marker via orthology, IEA based on Fabp4 (Rno)
- fas (Fas cell surface death receptor): marker via orthology, IEA based on Fas (Rno)
- fasn: marker via orthology, IEA based on Fasn (Rno)
- foxo1a: marker via orthology, IEA based on Foxo1 (Rno)
- foxo1b: marker via orthology, IEA based on Foxo1 (Rno)
- fto: marker via orthology, IEA based on Fto (Rno) | implicated via orthology, IEA based on FTO (Hsa)
- fxn: implicated via orthology, IEA based on FXN (Hsa)
- g6pd: marker via orthology, IEA based on G6pd (Rno)
- gck: implicated via orthology, IEA based on GCK (Hsa)
- gfpt1: marker via orthology, IEA based on Gfpt1 (Rno) | implicated via orthology, IEA based on GFPT1 (Hsa)
- gip: marker via orthology, IEA based on Gip (Rno)
- glud1a: implicated via orthology, IEA based on GLUD1 (Hsa)
- glud1b: implicated via orthology, IEA based on GLUD1 (Hsa)
- gnb3a: implicated via orthology, IEA based on GNB3 (Hsa)
- gnb3b: implicated via orthology, IEA based on GNB3 (Hsa)
- gpx3: marker via orthology, IEA based on Gpx3 (Rno)
- gsta.1: marker via orthology, IEA based on GSTA4 (Hsa)
- gys1: implicated via orthology, IEA based on GYS1 (Hsa)
- hadh: implicated via orthology, IEA based on HADH (Hsa)
- hamp: marker via orthology, IEA based on Hamp (Rno)
- hmox1a: marker via orthology, IEA based on HMOX1 (Hsa)
- hmox1b: marker via orthology, IEA based on HMOX1 (Hsa)
- hnf1a: marker via orthology, IEA based on HNF1A (Hsa)
- hnf4a: implicated via orthology, IEA based on HNF4A (Hsa)
- hp: marker via orthology, IEA based on HP (Hsa)
- hspd1 (heat shock protein family D (Hsp60) member 1): marker via orthology, IEA based on Hspd1 (Rno)
- htr2aa: implicated via orthology, IEA based on HTR2A (Hsa)
- htr2ab: implicated via orthology, IEA based on HTR2A (Hsa)
- icam3: marker via orthology, IEA based on ICAM1 (Hsa)
- igfbp2a: implicated via orthology, IEA based on IGFBP2 (Hsa)
- igfbp2b: implicated via orthology, IEA based on IGFBP2 (Hsa)
- igfbp3: implicated via orthology, IEA based on IGFBP3 (Hsa)
- igfbp6a: implicated via orthology, IEA based on IGFBP6 (Hsa)
- igfbp6b: implicated via orthology, IEA based on IGFBP6 (Hsa)
- igfbp7: marker via orthology, IEA based on IGFBP7 (Hsa)
- ikbkb: marker via orthology, IEA based on Ikbkb (Rno)
- il1b: marker via orthology, IEA based on Il1b (Rno)
- il6: marker via orthology, IEA based on Il6 (Rno) | implicated via orthology, IEA based on IL6 (Hsa), Il6 (Rno)
- il6r: marker via orthology, IEA based on IL6R (Hsa)
- inppl1a: implicated via orthology, IEA based on Inppl1 (Rno)
- ins: implicated via orthology, IEA based on INS (Hsa)
- insb: implicated via orthology, IEA based on INS (Hsa)
- insra: marker via orthology, IEA based on Insr (Rno)
- insrb: marker via orthology, IEA based on Insr (Rno)
- irs1: implicated via orthology, IEA based on IRS1 (Hsa)
- irs2a: implicated via orthology, IEA based on IRS2 (Hsa)
- irs2b (insulin receptor substrate 2b): implicated via orthology, IEA based on IRS2 (Hsa)
- kcnj11: implicated via orthology, IEA based on KCNJ11 (Hsa)
- kcnmb2a (potassium calcium-activated channel subfamily M alpha 2a): marker via orthology, IEA based on Kcnmb1 (Rno)
- klf11a: implicated via orthology, IEA based on KLF11 (Hsa)
- klf11b: implicated via orthology, IEA based on KLF11 (Hsa)
- lepa: marker via orthology, IEA based on LEP (Hsa), Lep (Rno) | implicated via orthology, IEA based on Lep (Rno)
- lepb: marker via orthology, IEA based on LEP (Hsa)
- lepr: implicated via orthology, IEA based on LEPR (Hsa), Lepr (Rno)
- lipca: marker via orthology, IEA based on LIPC (Hsa) | implicated via orthology, IEA based on Lipc (Rno)
- lpin1a (lipin 1a): marker via orthology, IEA based on LPIN1 (Hsa)
- lpin1b: marker via orthology, IEA based on LPIN1 (Hsa)
- lta: implicated via orthology, IEA based on LTA (Hsa)
- mapk3: implicated via orthology, IEA based on Mapk3 (Rno)
- mc4r: implicated via orthology, IEA based on Mc4r (Rno)
- mfn2: marker via orthology, IEA based on Mfn2 (Rno)
- mif: marker via orthology, IEA based on MIF (Hsa)
- mlycd: marker via orthology, IEA based on Mlycd (Rno)
- mttp: implicated via orthology, IEA based on MTTP (Hsa)
- nampt1: marker via orthology, IEA based on NAMPT (Hsa)
- nampt2 (nicotinamide phosphoribosyltransferase 2): marker via orthology, IEA based on NAMPT (Hsa)
- nampt3.1: marker via orthology, IEA based on NAMPT (Hsa)
- nampt3.2: marker via orthology, IEA based on NAMPT (Hsa)
- nampt4.1 (nicotinamide phosphoribosyltransferase 4, tandem duplicate 1): marker via orthology, IEA based on NAMPT (Hsa)
- nfe2l2a: marker via orthology, IEA based on NFE2L2 (Hsa)
- nfe2l2b: marker via orthology, IEA based on NFE2L2 (Hsa)
- nos2a: marker via orthology, IEA based on Nos2 (Rno)
- nos2b: marker via orthology, IEA based on Nos2 (Rno)
- nppb: marker via orthology, IEA based on NPPB (Hsa)
- parla: marker via orthology, IEA based on Parl (Rno) | implicated via orthology, IEA based on PARL (Hsa)
- parlb (presenilin associated, rhomboid-like b): implicated via orthology, IEA based on PARL (Hsa)
- pdx1: marker via orthology, IEA based on Pdx1 (Rno)
- pik3r1: implicated via orthology, IEA based on PIK3R1 (Hsa), Pik3r1 (Rno)
- pklr: marker via orthology, IEA based on Pklr (Rno)
- plac8.1: marker via orthology, IEA based on Plac8 (Rno)
- plac8.2: marker via orthology, IEA based on Plac8 (Rno)
- pmch: implicated via orthology, IEA based on Pmch (Rno)
- pmchl: implicated via orthology, IEA based on Pmch (Rno)
- pon1: implicated via orthology, IEA based on PON1 (Hsa)
- pparg: implicated via orthology, IEA based on PPARG (Hsa)
- ppargc1a: implicated via orthology, IEA based on PPARGC1A (Hsa) | marker via orthology, IEA based on Ppargc1a (Rno)
- ppargc1b: marker via orthology, IEA based on PPARGC1B (Hsa), Ppargc1b (Rno)
- ppp1r3aa (protein phosphatase 1, regulatory subunit 3Aa): implicated via orthology, IEA based on PPP1R3A (Hsa)
- ppp1r3ab (protein phosphatase 1, regulatory subunit 3Ab): implicated via orthology, IEA based on PPP1R3A (Hsa)
- prdx3: marker via orthology, IEA based on Prdx3 (Rno)
- prkaa1: implicated via orthology, IEA based on Prkaa1 (Rno)
- prkaa2: implicated via orthology, IEA based on PRKAA2 (Hsa)
- prkcba: implicated via orthology, IEA based on Prkcb (Rno)
- prkcbb: implicated via orthology, IEA based on Prkcb (Rno)
- prkcda: marker via orthology, IEA based on Prkcd (Rno)
- prkcdb: marker via orthology, IEA based on Prkcd (Rno)
- prkcq: marker via orthology, IEA based on Prkcq (Rno)
- prkcz: implicated via orthology, IEA based on PRKCZ (Hsa)
- prkd1: implicated via orthology, IEA based on PRKD1 (Hsa)
- prl: marker via orthology, IEA based on PRL (Hsa)
- prl2: marker via orthology, IEA based on PRL (Hsa)
- ptena: implicated via orthology, IEA based on Pten (Rno) | marker via orthology, IEA based on PTEN (Hsa), Pten (Rno)
- ptenb: marker via orthology, IEA based on PTEN (Hsa), Pten (Rno) | implicated via orthology, IEA based on Pten (Rno)
- ptgis: marker via orthology, IEA based on Ptgis (Rno)
- ptpn1: implicated via orthology, IEA based on PTPN1 (Hsa) | marker via orthology, IEA based on Ptpn1 (Rno)
- ptprfa: implicated via orthology, IEA based on PTPRF (Hsa)
- ptprfb: implicated via orthology, IEA based on PTPRF (Hsa)
- ptprfl: implicated via orthology, IEA based on PTPRF (Hsa)
- pyya: implicated via orthology, IEA based on PYY (Hsa)
- pyyb: implicated via orthology, IEA based on PYY (Hsa)
- rb1: marker via orthology, IEA based on RB1 (Hsa)
- rbp4: marker via orthology, IEA based on RBP4 (Hsa); IEA based on Rbp4 (Rno)
- rela: marker via orthology, IEA based on Rela (Rno)
- rps6kb1a (ribosomal protein S6 kinase B1a): marker via orthology, IEA based on Rps6kb1 (Rno)
- rps6kb1b: marker via orthology, IEA based on Rps6kb1 (Rno)
- rrad: implicated via orthology, IEA based on RRAD (Hsa)
- s100p: marker via orthology, IEA based on Kcnmb1 (Rno)
- scd: marker via orthology, IEA based on Scd (Rno)
- scdb: marker via orthology, IEA based on Scd (Rno)
- serpina1: marker via orthology, IEA based on SERPINA1 (Hsa)
- serpina1l: marker via orthology, IEA based on SERPINA1 (Hsa)
- serpine1: marker via orthology, IEA based on Serpine1 (Rno)
- serpinf1: marker via orthology, IEA based on SERPINF1 (Hsa) | implicated via orthology, IEA based on SERPINF1 (Hsa), Serpinf1 (Rno)
- shc1: marker via orthology, IEA based on SHC1 (Hsa)
- si: marker via orthology, IEA based on Si (Rno)
- si:dkey-96f10.1: marker via orthology, IEA based on Pfkfb1 (Rno)
- sirt4: marker via orthology, IEA based on Sirt4 (Rno)
- slc27a1a: marker via orthology, IEA based on Slc27a1 (Rno)
- slc27a1b: marker via orthology, IEA based on Slc27a1 (Rno)
- slc27a4: marker via orthology, IEA based on SLC27A4 (Hsa)
- slc2a3a: marker via orthology, IEA based on SLC2A3 (Hsa)
- slc2a3b: marker via orthology, IEA based on SLC2A3 (Hsa)
- socs1a (suppressor of cytokine signaling 1a): implicated, TAS (ihb33) PMID:25759395
- sod3a (superoxide dismutase 3, extracellular a): marker via orthology, IEA based on SOD3 (Hsa)
- sod3b: marker via orthology, IEA based on SOD3 (Hsa)
- srebf1: implicated via orthology, IEA based on SREBF1 (Hsa) | marker via orthology, IEA based on Srebf1 (Rno)
- stk11: marker via orthology, IEA based on Stk11 (Rno)
- syn1: marker via orthology, IEA based on Syn1 (Rno)
- tbc1d4: implicated via orthology, IEA based on TBC1D4 (Hsa)
- tcf7l2: implicated via orthology, IEA based on TCF7L2 (Hsa)
- tfap2b: implicated via orthology, IEA based on TFAP2B (Hsa)
- thbd (thrombomodulin): marker via orthology, IEA based on THBD (Hsa)
- tlr4ba: marker via orthology, IEA based on TLR4 (Hsa)
- tnfa: implicated via orthology, IEA based on LTA (Hsa), TNF (Hsa), Tnf (Rno) | marker via orthology, IEA based on Tnf (Rno)
- tnfb: implicated via orthology, IEA based on LTA (Hsa), TNF (Hsa)
- tnfrsf11b: marker via orthology, IEA based on TNFRSF11B (Hsa)
- tnfrsf1a: marker via orthology, IEA based on TNFRSF1A (Hsa)
- ucp1: implicated via orthology, IEA based on UCP1 (Hsa)
- ucp2 (uncoupling protein 2): implicated via orthology, IEA based on UCP2 (Hsa)
- ucp3: implicated via orthology, IEA based on UCP3 (Hsa)
- vcam1a: marker via orthology, IEA based on VCAM1 (Hsa)
- vcam1b: marker via orthology, IEA based on VCAM1 (Hsa)
- vwf: marker via orthology, IEA based on VWF (Hsa)
- xbp1: marker via orthology, IEA based on Xbp1 (Rno)
- zbtb16a: implicated via orthology, IEA based on Zbtb16 (Rno)
- zgc:113828: marker via orthology, IEA based on SERPINA1 (Hsa)

Further genes annotated to more specific terms (17):
acsm3 atp2a2a baxa bcl2a dyrk1b ela2l gucy2ca gucy2cb hsd11b1la lpla neil1 prkci sirt3 slc2a9l2 tmem18 tp53inp1 zgc:153993

Disease: hyperinsulinism
A syndrome with excessively high INSULIN levels in the BLOOD. It may cause HYPOGLYCEMIA. Etiology of hyperinsulinism varies, including hypersecretion of a beta cell tumor (INSULINOMA); autoantibodies against insulin (INSULIN ANTIBODIES); defective insulin receptor (INSULIN RESISTANCE); or overuse of exogenous insulin or HYPOGLYCEMIC AGENTS.
Identifier: DOID:2018
Synonyms: Compensatory Hyperinsulinemia; Endogenous Hyperinsulinism; Exogenous Hyperinsulinism; Hyperinsulinemia
Parent terms: is a endocrine pancreas disease; is a syndrome; is a glucose metabolism disease
Child terms with annotated genes: Insulin Resistance (23)
